Disease: Pulmonary Edema of Mountaineers
Species: Homo sapiens
Database: Rat Genome Database disease ontology annotations
Identifier: DOID:9005526
Synonyms: HAPE; high altitude pulmonary edema; High altitude pulmonary hypertension
Parent terms: is a pulmonary edema; is a pulmonary hypertension; is a Altitude Sickness
Evidence codes: EXP inferred from experiment; IAGP association of genotype and phenotype; ISO sequence orthology

Genes annotated directly (7):
- HSPA1B (heat shock protein family A (Hsp70) member 1B): susceptibility, IAGP PMID:19351530
- HMOX1 (heme oxygenase 1): ISO PMID:21296072
- FIS1 (fission, mitochondrial 1): ISO PMID:23517027
- DNM1L (dynamin 1L): ISO PMID:23517027
- MFN2 (mitofusin 2): ISO PMID:23517027
- HSPA1A (heat shock protein family A (Hsp70) member 1A): susceptibility, IAGP PMID:19351530
- GUCY1A1 (guanylate cyclase 1 soluble subunit alpha 1): EXP from CTD PMID:25373139
